Organism: Homo sapiens
Source: MSigDB 2026.2.Hs, GO biological process

Members (51):
- ADA (adenosine deaminase)
- ADK (adenosine kinase)
- AK5 (adenylate kinase 5)
- CDA (cytidine deaminase)
- CDADC1 (cytidine and dCMP deaminase domain containing 1)
- CMPK2 (cytidine/uridine monophosphate kinase 2)
- DCK (deoxycytidine kinase)
- DCTD (dCMP deaminase)
- DCTPP1 (dCTP pyrophosphatase 1)
- DGUOK (deoxyguanosine kinase)
- DNPH1 (2'-deoxynucleoside 5'-phosphate N-hydrolase 1)
- DPYD (dihydropyrimidine dehydrogenase)
- DPYS (dihydropyrimidinase)
- DTYMK (deoxythymidylate kinase)
- DUT (deoxyuridine triphosphatase)
- GDA (guanine deaminase)
- GUK1 (guanylate kinase 1)
- ITPA (inosine triphosphatase)
- LINC03106 (long independently transcribed non-coding RNA 3106)
- MBD4 (methyl-CpG binding domain 4, DNA glycosylase)
- NEIL1 (nei like DNA glycosylase 1)
- NEIL2 (nei like DNA glycosylase 2)
- NME3 (NME/NM23 nucleoside diphosphate kinase 3)
- NT5C (5', 3'-nucleotidase, cytosolic)
- NT5C1A (5'-nucleotidase, cytosolic IA)
- NT5C2 (5'-nucleotidase, cytosolic II)
- NT5C3A (5'-nucleotidase, cytosolic IIIA)
- NT5DC4 (5'-nucleotidase domain containing 4)
- NT5M (5',3'-nucleotidase, mitochondrial)
- NTHL1 (nth like DNA glycosylase 1)
- NUDT15 (nudix hydrolase 15)
- NUDT16 (nudix hydrolase 16)
- NUDT18 (nudix hydrolase 18)
- OGG1 (8-oxoguanine DNA glycosylase)
- PNP (purine nucleoside phosphorylase)
- RRM1 (ribonucleotide reductase catalytic subunit M1)
- RRM2 (ribonucleotide reductase regulatory subunit M2)
- RRM2B (ribonucleotide reductase regulatory TP53 inducible subunit M2B)
- SAMHD1 (SAM and HD domain containing deoxynucleoside triphosphate triphosphohydrolase 1)
- SHMT1 (serine hydroxymethyltransferase 1)
- SMUG1 (single-strand-selective monofunctional uracil-DNA glycosylase 1)
- TDG (thymine DNA glycosylase)
- TK1 (thymidine kinase 1)
- TK2 (thymidine kinase 2)
- TYMP (thymidine phosphorylase)
- TYMS (thymidylate synthetase)
- UNG (uracil DNA glycosylase)
- UPB1 (beta-ureidopropionase 1)
- UPP1 (uridine phosphorylase 1)
- UPP2 (uridine phosphorylase 2)
- XDH (xanthine dehydrogenase)

Gene list: GOBP_2_DEOXYRIBONUCLEOTIDE_METABOLIC_PROCESS
2'-deoxyribonucleotide metabolic process
Exact source: GO:0009394
